Organism: Rattus norvegicus
Source: SMPDB, Enrichment Map gene sets
Note: members projected from human orthologs

Genes (7):
- Gnaq (G protein subunit alpha q)
- Gnb1 (G protein subunit beta 1)
- Hrh1 (histamine receptor H 1)
- Itpr1 (inositol 1,4,5-trisphosphate receptor, type 1)
- Nfkb1 (nuclear factor kappa B subunit 1)
- Plcb1 (phospholipase C beta 1)
- Prkcb (protein kinase C, beta)

Pathway: Hydroxyethylpromethazine H1-Antihistamine Action
Identifier: SMP0059710
